Organism: Mus musculus
Source: Mouse Genome Informatics, Mammalian Phenotype annotations of single-gene genotypes

Genes whose perturbation gives this phenotype (13):
- 1700016L21Rik (RIKEN cDNA 1700016L21 gene): 1700016L21Rik<Tg(Itgax-HBEGF/EGFP)57Lan>/0 PMID:18591406
- Adgrf5 (adhesion G protein-coupled receptor F5): Adgrf5<tm1Shiro>/Adgrf5<tm1Shiro> PMID:23922714; Adgrf5<tm1.2Jpbs>/Adgrf5<tm1.2Jpbs> PMID:23590306
- Cftr (CF transmembrane conductance regulator): Cftr<tm2Mrc>/Cftr<tm2Mrc> PMID:15246977
- Cmklr1 (chemerin chemokine-like receptor 1): Cmklr1<tm1Dgen>/Cmklr1<tm1Dgen> PMID:19841182
- Csf2 (colony stimulating factor 2 (granulocyte-macrophage)): Csf2<tm1Ard>/Csf2<tm1Ard> PMID:8202532; Csf2<tm1Mlg>/Csf2<tm1Mlg> PMID:8171324
- Csf2ra (colony stimulating factor 2 receptor, alpha, low-affinity (granulocyte-macrophage)): Csf2ra<em1Szut>/Csf2ra<em1Szut> PMID:35043685
- Hck (Hck proto-oncogene, Src family tyrosine kinase): Hck<tm1Ern>/Hck<tm1Ern> PMID:12208875
- Hoxa5 (homeobox A5): Hoxa5<tm1Rob>/Hoxa5<tm1Rob> PMID:17003488
- Lipa (lipase A, lysosomal acid type): Lipa<tm1Hodu>/Lipa<tm1Hodu> PMID:14644759
- Lyz2 (lysozyme 2): Lyz2<tm1(HBEGF)Mtka>/Lyz2<+> PMID:17404282
- Npc1 (NPC intracellular cholesterol transporter 1): Npc1<m1N>/Npc1<m1N> PMID:23843985
- Npc2 (NPC intracellular cholesterol transporter 2): Npc2<tm1Plob>/Npc2<tm1Plob> PMID:23843985
- Sftpd (surfactant associated protein D): Sftpd<tm1Haw>/Sftpd<tm1Haw> PMID:15310555; Sftpd<tm1Jhf>/Sftpd<tm1Jhf> PMID:9774472

Further genes annotated to more specific terms (2):
- Golga2 (golgin A2)
- Il36g (interleukin 36G)

Phenotype: abnormal alveolar macrophage morphology
any structural anomaly of the round, granular, mononuclear phagocytes found in the alveoli of the lungs which ingest small inhaled particles resulting in degradation and presentation of the antigen to immunocompetent cells
Identifier: MP:0008245
Parent terms: is a abnormal macrophage morphology; is a abnormal pulmonary alveolar parenchyma morphology
Child terms with annotated genes: abnormal alveolar macrophage number (2)
